# colon adenocarcinoma

Organism: Caenorhabditis elegans
Source: Alliance of Genome Resources disease annotations
Evidence codes: IEA electronic annotation

A colon carcinoma that derives from epithelial cells of glandular origin.

Associated genes (53):
- aap-1 (SH2 domain-containing protein): implicated via orthology, IEA based on PIK3R3 (Hsa)
- abhd-5.1 (Abhydrolase domain-containing protein abhd-5.1): implicated via orthology, IEA based on ABHD5 (Hsa) | marker via orthology, IEA based on ABHD5 (Hsa)
- abhd-5.2 (Abhydrolase domain-containing protein abhd-5.2): marker via orthology, IEA based on ABHD5 (Hsa) | implicated via orthology, IEA based on ABHD5 (Hsa)
- age-1 (Phosphatidylinositol 3-kinase age-1): implicated via orthology, IEA based on PIK3CA (Hsa)
- agt-1 (Methylated-DNA--protein-cysteine methyltransferase): marker via orthology, IEA based on Mgmt (Rno)
- apr-1 (Adenomatous polyposis coli protein;Adenomatous polyposis coli protein-related protein 1): implicated via orthology, IEA based on Apc (Rno)
- C02D5.4 (Glutathione S-transferase omega): marker via orthology, IEA based on GSTO1 (Hsa)
- C53B4.3 (Major facilitator superfamily (MFS) profile domain-containing protein): marker via orthology, IEA based on SLC67A1 (Hsa)
- cah-5 (Putative carbonic anhydrase 5): marker via orthology, IEA based on CA12 (Hsa)
- ced-9 (Apoptosis regulator ced-9): marker via orthology, IEA based on BCL2 (Hsa)
- chd-3 (Chromodomain-helicase-DNA-binding protein 3 homolog): implicated via orthology, IEA based on CHD4 (Hsa)
- cyp-44A1 (putative cytochrome P450 CYP44): marker via orthology, IEA based on CYP24A1 (Hsa)
- eef-2 (Elongation factor 2): marker via orthology, IEA based on EEF2 (Hsa)
- elt-1 (GATA-type domain-containing protein;Transcription factor elt-1): implicated via orthology, IEA based on GATA1 (Hsa)
- F56A4.3 (GST N-terminal domain-containing protein): marker via orthology, IEA based on GSTP1 (Hsa)
- F56A4.4 (GST N-terminal domain-containing protein): marker via orthology, IEA based on GSTP1 (Hsa)
- F59F5.3 (Protein kinase domain-containing protein): implicated via orthology, IEA based on CSF1R (Hsa)
- fecl-1 (FErroChelatase-Like): marker via orthology, IEA based on FECH (Hsa)
- gst-1 (Glutathione S-transferase P): marker via orthology, IEA based on GSTP1 (Hsa)
- gst-10 (Glutathione S-transferase P 10;glutathione transferase): marker via orthology, IEA based on GSTP1 (Hsa)
- gst-23 (Glutathione S-transferase): marker via orthology, IEA based on GSTP1 (Hsa)
- gst-25 (Glutathione S-transferase): marker via orthology, IEA based on GSTP1 (Hsa)
- gst-41 (glutathione transferase): marker via orthology, IEA based on GSTP1 (Hsa)
- gst-44 (Glutathione S-transferase omega): marker via orthology, IEA based on GSTO1 (Hsa)
- gstk-1 (Glutathione S-transferase kappa 1): marker via orthology, IEA based on GSTK1 (Hsa)
- gstk-2 (Glutathione s-transferase kappa 2): marker via orthology, IEA based on GSTK1 (Hsa)
- gsto-1 (Glutathione transferase omega-1): marker via orthology, IEA based on GSTO1 (Hsa)
- gsto-2 (putative glutathione transferase omega-2): marker via orthology, IEA based on GSTO1 (Hsa)
- gsto-3 (GST N-terminal domain-containing protein;Glutathione-dependent dehydroascorbate reductase): marker via orthology, IEA based on GSTO1 (Hsa)
- hmg-1.2 (High mobility group protein 1.2): marker via orthology, IEA based on Hmgb1 (Rno)
- hmp-2 (Armadillo/beta-catenin-like repeat protein;Beta-catenin-like protein hmp-2): implicated via orthology, IEA based on Ctnnb1 (Rno)
- jmjd-3.2 (JmjC domain-containing protein): implicated via orthology, IEA based on KDM6A (Hsa)
- K03B8.6 (uncharacterized protein): marker via orthology, IEA based on MMP9 (Hsa)
- kpc-1 (Furin-like protease kpc-1): marker via orthology, IEA based on PCSK5 (Hsa)
- let-418 (Protein let-418): implicated via orthology, IEA based on CHD4 (Hsa)
- lid-1 (AB hydrolase-1 domain-containing protein;Abhydrolase domain-containing protein lid-1): implicated via orthology, IEA based on ABHD5 (Hsa) | marker via orthology, IEA based on ABHD5 (Hsa)
- mek-1 (Dual specificity mitogen-activated protein kinase kinase mek-1): implicated via orthology, IEA based on MAP2K7 (Hsa)
- mix-1 (Mitotic chromosome and X-chromosome-associated protein mix-1): implicated via orthology, IEA based on SMC2 (Hsa)
- mpk-1 (Mitogen-activated protein kinase mpk-1): implicated via orthology, IEA based on MAPK1 (Hsa), MAPK3 (Hsa)
- nex-2 (Annexin): marker via orthology, IEA based on ANXA7 (Hsa)
- pfas-1 (putative phosphoribosylformylglycinamidine synthase): marker via orthology, IEA based on PFAS (Hsa)
- pha-4 (Defective pharyngeal development protein 4): marker via orthology, IEA based on FOXA1 (Hsa)
- rac-2 (Ras-related protein rac-2): marker via orthology, IEA based on RAC1 (Hsa)
- rnst-2 (Ribonuclease T2 protein rnst-2): implicated via orthology, IEA based on RNASET2 (Hsa)
- rsp-1 (putative splicing factor, arginine/serine-rich 1): marker via orthology, IEA based on SRSF4 (Hsa), SRSF5 (Hsa), SRSF6 (Hsa)
- rsp-2 (putative splicing factor, arginine/serine-rich 2): marker via orthology, IEA based on SRSF5 (Hsa), SRSF6 (Hsa)
- src-1 (Tyrosine protein-kinase src-1): implicated via orthology, IEA based on SRC (Hsa)
- src-2 (Tyrosine protein-kinase src-2): implicated via orthology, IEA based on SRC (Hsa)
- sta-1 (Signal transducer and activator of transcription 1): marker via orthology, IEA based on STAT3 (Hsa) | implicated via orthology, IEA based on STAT1 (Hsa), STAT3 (Hsa), STAT5A (Hsa), STAT5B (Hsa), STAT6
- ubr-5 (E3 ubiquitin-protein ligase UBR5): implicated via orthology, IEA based on UBR5 (Hsa)
- utx-1 (JmjC domain-containing protein): implicated via orthology, IEA based on KDM6A (Hsa)
- Y45G12C.3 (GST N-terminal domain-containing protein): marker via orthology, IEA based on GSTP1 (Hsa)
- zmp-5 (Peptidase metallopeptidase domain-containing protein): marker via orthology, IEA based on MMP2 (Hsa)

Further genes annotated to more specific terms (1):
rnt-1

Identifier: DOID:234
Synonyms: adenocarcinoma of colon; adenocarcinoma of the colon; colonic adenocarcinoma
Parent terms: is a colorectal adenocarcinoma; is a large intestine adenocarcinoma; is a colon carcinoma
Child terms with annotated genes: colon signet ring adenocarcinoma (1)
